pass
Homo sapiens, Harmonizome dataset GeneRIF Biological Term Annotations

Set type: biological term
Association: gene-biological term associations from literature-supported statements describing functions of genes
Measurement: association by literature curation

Genes (12):
- AMBP (alpha-1-microglobulin/bikunin precursor)
- APEX1 (apurinic/apyrimidinic endodeoxyribonuclease 1)
- CSF1 (colony stimulating factor 1)
- CA2 (carbonic anhydrase 2)
- OGG1 (8-oxoguanine DNA glycosylase)
- EIF4E (eukaryotic translation initiation factor 4E)
- DAB2IP (DAB2 interacting protein)
- XRCC1 (X-ray repair cross complementing 1)
- CSTF2 (cleavage stimulation factor subunit 2)
- CP (ceruloplasmin)
- SLC14A1 (solute carrier family 14 member 1 (Kidd blood group))
- ALB (albumin)
